# PMC2634812__F3

Organism: Homo sapiens
Source: Harmonizome dataset PFOCR Pathway Figure Associations 2023
Set type: pathway

Stepwise respecification of ETP and DN2 cells by GATA-3 overexpression (Pathway Figure Optical Character Recognition, )

Genes (8):
- MITF (melanocyte inducing transcription factor)
- CPA3 (carboxypeptidase A3)
- TAL1 (TAL bHLH transcription factor 1, erythroid differentiation factor)
- GATA2 (GATA binding protein 2)
- GATA3 (GATA binding protein 3)
- THY1 (Thy-1 cell surface antigen)
- GATA1 (GATA binding protein 1)
- KIT (KIT proto-oncogene, receptor tyrosine kinase)

Study: PMC2634812
Link: https://pfocr.wikipathways.org/figures/PMC2634812__F3.html
